Organism: Homo sapiens
Source: Enrichr library huMAP
Set type: proteins that physically interact with the named protein or belong to its complex
Resource: http://proteincomplexes.org/

Genes (14):
- GPN1 (GPN-loop GTPase 1)
- GPN3 (GPN-loop GTPase 3)
- MYZAP (myocardial zonula adherens protein)
- POLR2B (RNA polymerase II subunit B)
- POLR2D (RNA polymerase II subunit D)
- POLR2E (RNA polymerase II, I and III subunit E)
- POLR2F (RNA polymerase II, I and III subunit F)
- POLR2G (RNA polymerase II subunit G)
- POLR2I (RNA polymerase II subunit I)
- POLR2J (RNA polymerase II subunit J)
- POLR2K (RNA polymerase II, I and III subunit K)
- RPAP2 (RNA polymerase II associated protein 2)
- RPRD1A (regulation of nuclear pre-mRNA domain containing 1A)
- RPRD1B (regulation of nuclear pre-mRNA domain containing 1B)

Gene list: POLR2C
